Organism: Homo sapiens
Source: Harmonizome dataset GO Molecular Function Annotations 2015
Set type: molecular function

Genes (24):
NMNAT2 PAPOLB TUT1 PAPSS2 NMNAT1 NMNAT3 MOCS3 OAS2 OASL ABL1 TENT4B FLAD1 FICD OAS3 MTPAP COASY PAPOLA GPHN OAS1 TENT4A TRNT1 PAPSS1 PAPOLG TENT2

Set: adenylyltransferase activity
Catalysis of the transfer of an adenylyl group to an acceptor. (Gene Ontology, GO_0070566)
Link: http://amigo.geneontology.org/amigo/term/GO:0070566
